Organism: Homo sapiens
Source: Human Phenotype Ontology gene annotations

Genes with this phenotype in their diseases (3):
- CDSN (corneodesmosin): Hypotrichosis simplex of the scalp (ORPHA:90368)
- ESR1 (estrogen receptor 1): Estrogen resistance syndrome (ORPHA:785)
- KRT74 (keratin 74): Hypotrichosis simplex of the scalp (ORPHA:90368)

Further genes annotated to more specific terms (69):
- ANOS1 (anosmin 1)
- APCDD1 (APC down-regulated 1)
- AR (androgen receptor)
- AXL (AXL receptor tyrosine kinase)
- BMP15 (bone morphogenetic protein 15)
- BNC1 (basonuclin zinc finger protein 1)
- CCDC141 (coiled-coil domain containing 141)
- CHD7 (chromodomain helicase DNA binding protein 7)
- COL17A1 (collagen type XVII alpha 1 chain)
- CYB5A (cytochrome b5 type A)
- CYP17A1 (cytochrome P450 family 17 subfamily A member 1)
- DHX37 (DEAH-box helicase 37)
- DUSP6 (dual specificity phosphatase 6)
- EPS8L3 (EPS8 signaling adaptor L3)
- FEZF1 (FEZ family zinc finger 1)
- FGF17 (fibroblast growth factor 17)
- FGF8 (fibroblast growth factor 8)
- FGFR1 (fibroblast growth factor receptor 1)
- FIGLA (folliculogenesis specific bHLH transcription factor)
- FLRT3 (fibronectin leucine rich transmembrane protein 3)
- FOXL2 (forkhead box L2)
- FSHB (follicle stimulating hormone subunit beta)
- FSHR (follicle stimulating hormone receptor)
- GATA4 (GATA binding protein 4)
- GJB2 (gap junction protein beta 2)
- GJB6 (gap junction protein beta 6)
- GNRH1 (gonadotropin releasing hormone 1)
- GNRHR (gonadotropin releasing hormone receptor)
- HLA-DRA (major histocompatibility complex, class II, DR alpha)
- HR (HR lysine demethylase and nuclear receptor corepressor)
- HS6ST1 (heparan sulfate 6-O-sulfotransferase 1)
- ITGB4 (integrin subunit beta 4)
- KCTD1 (potassium channel tetramerization domain containing 1)
- KISS1 (KiSS-1 metastasis suppressor)
- KISS1R (KISS1 receptor)
- LHB (luteinizing hormone subunit beta)
- LSS (lanosterol synthase)
- MAP3K1 (mitogen-activated protein kinase kinase kinase 1)
- MDM2 (MDM2 proto-oncogene)
- MRPS22 (mitochondrial ribosomal protein S22)
- MSH4 (mutS homolog 4)
- NR0B1 (nuclear receptor subfamily 0 group B member 1)
- NR5A1 (nuclear receptor subfamily 5 group A member 1)
- NSMF (NMDA receptor synaptonuclear signaling and neuronal migration factor)
- NUP107 (nucleoporin 107)
- ORC6 (origin recognition complex subunit 6)
- POLR3H (RNA polymerase III subunit H)
- PPP2R3C (protein phosphatase 2 regulatory subunit B''gamma)
- PROK2 (prokineticin 2)
- PROKR2 (prokineticin receptor 2)
- PSMC3IP (PSMC3 interacting protein)
- RPL21 (ribosomal protein L21)
- SEMA3A (semaphorin 3A)
- SEMA3E (semaphorin 3E)
- SOX10 (SRY-box transcription factor 10)
- SOX9 (SRY-box transcription factor 9)
- SPIDR (scaffold protein involved in DNA repair)
- SPRY4 (sprouty RTK signaling antagonist 4)
- SRA1 (steroid receptor RNA activator 1)
- SRY (sex determining region Y)
- TAC3 (tachykinin precursor 3)
- TACR3 (tachykinin receptor 3)
- TP63 (tumor protein p63)
- VAMP7 (vesicle associated membrane protein 7)
- WDR11 (WD repeat domain 11)
- WT1 (WT1 transcription factor)
- WWOX (WW domain containing oxidoreductase)
- ZFPM2 (zinc finger protein, FOG family member 2)
- ZSWIM7 (zinc finger SWIM-type containing 7)

Phenotype: Abnormality of the pubic hair
Abnormality of the growth of the pubic hair. Pubic hair is part of the secondary sexual hair, which normally ensues during puberty.
Identifier: HP:0100133
Parent terms: is a Abnormality of secondary sexual hair
Child terms with annotated genes: Sparse pubic hair (66); Absent pubic hair (9)
